beta-barrel pathway of mitochondrial protein import
Rattus norvegicus, Rat Genome Database Pathway Ontology annotations

The mitochondrial protein import thereby beta-barrel proteins of the outer mitochondrial membrane are sorted and assembled.

Identifier: PW:0002140
Parent terms: is a mitochondrial protein import pathway
Evidence codes: ISO sequence orthology

Genes annotated directly (15):
- Tomm5 (translocase of outer mitochondrial membrane 5): ISO PMID:25305573
- Mtx2 (metaxin 2): ISO PMID:25305573
- Tomm20 (translocase of outer mitochondrial membrane 20): ISO PMID:25305573
- Tomm22 (translocase of outer mitochondrial membrane 22): ISO PMID:25305573
- Timm8a1 (translocase of inner mitochondrial membrane 8A1): ISO PMID:25305573
- Tomm7 (translocase of outer mitochondrial membrane 7): ISO PMID:25305573
- Timm13 (translocase of inner mitochondrial membrane 13): ISO PMID:25305573
- Mtx1 (Metaxin 1): ISO PMID:25305573
- Samm50 (SAMM50 sorting and assembly machinery component): ISO PMID:25305573
- Tomm6 (translocase of outer mitochondrial membrane 6): ISO PMID:25305573
- Tomm40 (translocase of outer mitochondrial membrane 40): ISO PMID:25305573
- Timm8b (translocase of inner mitochondrial membrane 8 homolog B): ISO PMID:25305573
- Timm9 (translocase of inner mitochondrial membrane 9): ISO PMID:25305573
- Tomm70 (translocase of outer mitochondrial membrane 70): ISO PMID:25305573
- Timm10 (translocase of inner mitochondrial membrane 10): ISO PMID:25305573
